amitriptyline
Homo sapiens, DSigDB

Evidence: ChEMBL activity

Targets (5):
- CYP1A2 (cytochrome P450 family 1 subfamily A member 2)
- CYP2C9 (cytochrome P450 family 2 subfamily C member 9)
- CYP2D6 (cytochrome P450 family 2 subfamily D member 6 (gene/pseudogene)): AC50 7943.28 nM; Potency 7943.3 nM
- CYP3A4 (cytochrome P450 family 3 subfamily A member 4)
- DRD1 (dopamine receptor D1): Potency 1122.0 nM
